# Macroprolactinoma

Organism: Homo sapiens
Source: DisGeNET, all sources
Class: Neoplastic Process

Score 0.3 or more (3):
PRL BMP4 CEBPD

Score below 0.1, mostly text-mined (6):
GH1, MEN1, PTPRF, SST, TP53, AIP

UMLS: C0344453
